Organism: Candida parapsilosis CDC317
Source: Gene Ontology annotations
Aspect: biological process
Evidence codes: IEA electronic annotation

Genes annotated directly (3):
- CPAR2_201860 (Elongator subunit): acts upstream of or within, IEA
- CPAR2_403140 (Elongator subunit): acts upstream of or within, IEA
- ELP3 (Elongator subunit): acts upstream of or within, IEA

GO term: tRNA wobble base 5-methoxycarbonylmethyl-2-thiouridinylation
The process whereby a wobble base uridine residue in a tRNA is modified to 5-methoxycarbonylmethyl-2-thiouridine.
Identifier: GO:0002926
Synonyms: mcm5 modification; mcm5s2U34 biosynthesis; tRNA wobble base 5-methoxycarbonylmethyl-2-thiouridine biosynthesis
Parent terms: is a tRNA wobble uridine modification
